MEOX2 (mesenchyme homeobox 2)
Homo sapiens, ChEA3 tissue library, ovary

Content: genes co-expressed with the factor in samples of this tissue

Co-expressed genes (300):
SCN4B, KRT16P2, MTCYBP17, KRT6C, LY6L, RP5-996D20.3, IQSEC3P1, FAM201B, ABHD17AP4, ADAMTS7P3, AC007919.19, KRT16P3, RTP5, CXXC1P1, MATN1, P2RX2, AGPAT1, PRSS38, SPRR3, CICP16, KRT6B, MC1R, RP11-536C10.14, DLG4, NPBWR2,
KRT6A, LY6D, POU5F1P3, LCN12, RPS2P44, TAOK2, KRT16P6, RHBDF2, TMEM86B, HMGN2P38, ADGRL1, IGHE, TSPAN32, MAPK7, PRF1, LRRC75B, OSM, AC016700.4, RP11-346C16.2, TRBV6-2, RPL36AP35, ADORA2A, GGT4P, AC009506.2, ANO7,
RP11-467M13.2, AQP12B, MUC2, RP11-364B6.2, PROK2, RTL8B, KRT5, RP11-210L7.1, ABHD14B, BMP4, TNFRSF1A, PDZPH1P, SPRR2A, TMPRSS11D, SDK2, CH507-9B2.1, EFEMP2, DNAJC5, TMEM175, GNB1L, LONRF1, SYNGAP1, TAS1R1, TMC5, MTND2P28,
LMX1B, RIBC1, SKI, SRMS, CASTOR1, NSMCE3, IGSF9B, LINGO1, SECTM1, ELOA3P, ZNF513, HSD17B1P1, ATN1, FAM43A, NECTIN1, LFNG, PDPK2P, RHBDF1, OR7E162P, DTX2P1, CRYBB2, SCNN1D, BX842568.4, SEMA6B, PATL2,
PFKL, LTBP4, LRRC71, GMPPB, ABHD16B, ADAM8, TESK1, MGRN1, FBXO2, CD276, UNC93B2, FCGBP, AC009065.1, PLCH2, PLXNA1, PRSS22, BRD4, CTD-2105E13.6, VWA2, NACC1, RP11-428L21.2, RP11-328C8.2, GALNT17, TPSB2, KRT13,
ADCY5, PLEKHF1, MIDN, ISLR, ZSWIM4, IL4I1, MED26, PHF2P2, IL9RP3, RP5-867C24.1, FGF17, LBX2, RIPOR3, RP4-609E1.2, CALML3, CTD-2521M24.10, SH3TC1, MCF2L, RP11-53M11.5, MUC4, KAZALD1, UNC5B, CTF1, EFS, ABCA2,
RP11-274B21.4, HINT3, LCNL1, KRT14, PALM3, DIP2A, NOD2, RPS18P1, AKT1, TRIM41, ADGRF3, NLRP1, SLC2A10, STRA6, SNED1, NCDN, LRP3, RPL36P18, SLC2A6, RHCG, JAG2, FNDC9, B4GALNT4, NUS1P3, RP11-1070B7.2,
CCDC22, RP11-680G24.4, DCAF15, TMCC2, HACL2, CDX1, OXLD1, PRDM16, RP11-104G3.7, INTS1, OR52H1, ZSCAN25, NPIPB7, H4C16, CFC1B, AC083899.1, ANKRD20A11P, CLDN9, GRIK5, SLC19A1, YJU2B, CHCHD2P11, CHST1, GHRL, ZNF629,
ALG1L11P, NINJ1, CCND2, P2RY2, ADRA2C, RP11-188C12.2, RASSF10, RP11-383J24.2, CNTFR, EMC10, H2AC21, TMEM221, SIAE, TXLNGY, TMEM79, ABTB1, RP11-93O14.1, POU6F2, SCARF2, SOX9, PRDM11, RFX1, PASK, GOLM2P1, INSYN2A,
RPTOR, TUBB8B, ZNF663P, GJC2, SLC12A7, DEFB124, GPR146, RPS16P5, SPAAR, EMILIN3, MEIS3, CSDC2, RP1-21O18.3, DUOX2, GAS1, MYO9B, POFUT2, RP11-882I15.1, KCNH2, GIMAP6, AVPR2, PALD1, LLGL1, CLDN3, MGAT3,
CICP17, HCFC1, PGF, UCK1, HNRNPA1P60, KCNT1, TEX38, COMP, MED16, ADRA2A, WDR6, RP11-19J5.1, LAMA5, FOXK1, DUOXA2, RPSAP70, RP11-174F8.1, WFIKKN2, DGKQ, PCGF2, ANP32E, WFS1, UBQLN4, SPOPL, PITPNM1,
ERF, ARHGEF40, PVALEF, SAPCD2P1, KMT5C, FYB1, LRRC24, RPL12P22, RP11-973N13.2, PPP1R26P1, HDAC10, AC007192.4, FSCN2, DENND4B, MN1, ESPN, PANK4, SP2, EME2, DRD4, KRTAP10-2, EIF4A3P1, TUBAP1, DIPK1C, CLRN1
